protein binding (part 5 of 11)
Saccharomyces cerevisiae S288C, Gene Ontology annotations

Binding to a protein.

Identifier: GO:0005515
Synonyms: protein amino acid binding
Parent terms: is a binding
Child terms with annotated genes: SNARE binding (37); G-protein alpha-subunit binding (3); signaling receptor binding (3); calmodulin binding (14); profilin binding (2); cytoskeletal protein binding (114); transcription factor binding (73); enzyme binding (183); protein domain specific binding (19); clathrin binding (15); cyclin binding (6); heat shock protein binding (25); translation initiation factor binding (28); G-protein beta-subunit binding (4); G-protein gamma-subunit binding (1); ubiquitin-like protein binding (54); GTPase activating protein binding (2); histone binding (41); identical protein binding (197); ATP-dependent protein binding (1); phosphatidylinositol 3-kinase binding (1); transmembrane transporter binding (1); dynein light chain binding (1); dynein heavy chain binding (1); dynein intermediate chain binding (2); protein dimerization activity (75); calcium-dependent protein binding (1); cell adhesion molecule binding (4); protein kinase A binding (1); protein-folding chaperone binding (33); phosphoprotein binding (13); misfolded protein binding (12); dynein light intermediate chain binding (1); importin-alpha family protein binding (2); translation elongation factor binding (10); proline-rich region binding (1); scaffold protein binding (3); cullin family protein binding (4); modification-dependent protein binding (16); cargo receptor ligand activity (1); splicing factor binding (2)
Aspect: molecular function
Evidence codes: IDA direct assay; IPI physical interaction

Genes annotated directly, continued:
- TAH18: enables, IPI with DRE2 PMID:16429126; IPI with DRE2 PMID:18467557; IPI with DRE2 PMID:18719252; IPI with DRE2 PMID:19194512; 3 more
- BUD4: enables, IPI with BUD3 PMID:11283351; IPI with CDC12 PMID:12446742; IPI with IQG1 PMID:12446742; IPI with CDC10 PMID:16429126; 5 more
- KAR1: enables, IPI with SPC72 (has input SPC72) PMID:10428957; IPI with CDC31 (has input CDC31) PMID:8188750
- GCN3: enables, IPI with GCD2 PMID:11805837; IPI with GCD7 PMID:11805837; IPI with SUI3 PMID:16429126; IPI with GCD2 PMID:16429126; 9 more
- RTT106: enables, IPI with SIR4 PMID:17410207; IPI with ASF1 PMID:21179020; IPI with UniProtKB:P61830 PMID:21179020; IPI with UniProtKB:P61830 PMID:22198837; 3 more
- CWC2: enables, IPI with PRP19 (occurs in spliceosomal complex) PMID:11884590; IPI with PRP19 (occurs in spliceosomal complex) PMID:14690591; IPI with PRP19 (occurs in spliceosomal complex) PMID:16429126; IPI with PRP19 (occurs in spliceosomal complex) PMID:18719252; 3 more
- PTC4: enables, IPI with PAA1 PMID:10688190; IPI with PAA1 PMID:11805837; IPI with PAA1 PMID:16429126; IPI with PAA1 PMID:20489023; 1 more
- IQG1: enables, IPI with MLC1 PMID:10873803; IPI with MLC1 PMID:11082046; IPI with BUD4 PMID:12446742; IPI with MLC1 PMID:12446742; 3 more
- KAP104: enables, IPI with NAB2 PMID:11805837; IPI with ENP1 PMID:11805837; IPI with TFG2 PMID:11805837; IPI with HRP1 PMID:11805837; 8 more
- YAP1801: enables, IPI with CHC1 PMID:9531549; IPI with PAN1 PMID:9531549
- HIR1: enables, IPI with ASF1 PMID:11404324; IPI with HIR2 PMID:16264190; IPI with HPC2 PMID:16264190; IPI with HPC2 PMID:19029251; 9 more
- COG2: enables, IPI with COG4 (occurs in COG complex) PMID:10688190; IPI with COG3 (occurs in COG complex) PMID:12011112; IPI with COG1 (occurs in COG complex) PMID:12011112; IPI with COG6 (occurs in COG complex) PMID:12011112; 21 more
- MET4 (Met4p): enables, IPI with MET30 PMID:10637232; IPI with MET28 PMID:11087867; IPI with MET30 PMID:11805837; IPI with MET30 PMID:14690591; 7 more
- XRS2: enables, IPI with MRE11 (occurs in nucleus) PMID:11805837; IPI with MRE11 (occurs in nucleus) PMID:14992724; IPI with MRE11 (occurs in nucleus) PMID:20811460; IPI with MRE11 (occurs in nucleus) PMID:21892167; 9 more
- TAO3: enables, IPI with CBK1 (occurs in cellular bud neck; occurs in mating projection tip) PMID:11805837; IPI with CBK1 (occurs in cellular bud neck; occurs in mating projection tip) PMID:11854408; IPI with CBK1 (occurs in cellular bud neck; occurs in mating projection tip) PMID:12972564; IPI with CBK1 (occurs in cellular bud neck; occurs in mating projection tip) PMID:20489023; 1 more
- TIF4632: enables, IPI with SUI1 PMID:12861028; IPI with PAB1 PMID:16429126; IPI with PAB1 PMID:23267104; IPI with PAB1 PMID:37070168; 1 more
- PCL2: enables, IPI with PHO85 PMID:10688190; IPI with PHO85 PMID:20489023; IPI with SSA1 PMID:23217712; IPI with PHO85 PMID:7973731; 1 more
- NNF2: enables, IPI with UniProtKB:P32618 PMID:11087867; IPI with SMC1 PMID:11087867; IPI with UniProtKB:P32618 PMID:16429126; IPI with UniProtKB:P32618 PMID:37968396
- CMK1: enables, IPI with CMD1 PMID:11805837; IPI with CMD1 PMID:16429126; IPI with CMD1 PMID:37968396
- YIL001W: enables, IPI with HRT1 PMID:10688190; IPI with HRT1 PMID:14690591; IPI with CUL3 PMID:16429126; IPI with HRT1 PMID:19882662; 2 more
- SEC20: enables, IPI with USE1 PMID:12853481; IPI with SEC22 PMID:16429126; IPI with TIP20 (occurs in endoplasmic reticulum) PMID:16429126; IPI with UFE1 PMID:16429126; 12 more
- AGA2: enables, IPI with AGA1 PMID:11278672
- PEX29: enables, IPI with PEX30 PMID:11283351; IPI with PEX30 PMID:37968396
- MRE11: enables, IPI with RAD50 (occurs in nucleus) PMID:11805837; IPI with XRS2 (occurs in nucleus) PMID:11805837; IPI with RAD50 (occurs in nucleus) PMID:14992724; IPI with XRS2 (occurs in nucleus) PMID:14992724; 19 more
- CCT2: enables, IPI with PLP2 PMID:17429077
- LSM2: enables, IPI with DHH1 PMID:10688190; IPI with LSM5 PMID:10688190; IPI with LSM1 PMID:10688190; IPI with LSM8 PMID:10688190; 63 more
- GAL4: enables, IPI with GAL80 PMID:11964151; IPI with GAL80 PMID:21209940; IPI with GAL80 PMID:7870180
- GPN2: enables, IPI with NPA3 PMID:10688190; IPI with NPA3 PMID:14690591; IPI with NPA3 PMID:37968396
- PMU1: enables, IPI with RSP5 PMID:16606443
- RCK2: enables, IPI with HOG1 PMID:11805837; IPI with HOG1 PMID:18467557; IPI with HOG1 PMID:20489023; IPI with HOG1 PMID:37968396
- SYF1: enables, IPI with ISY1 (occurs in spliceosomal complex) PMID:10688190; IPI with YJU2 PMID:10688190; IPI with NTC20 (occurs in spliceosomal complex) PMID:10688190; IPI with SYF2 (occurs in spliceosomal complex) PMID:10688190; 30 more
- HDA2 (Hda2p): enables, IPI with HDA1 PMID:11287668; IPI with HDA3 PMID:11287668; IPI with HDA1 PMID:16429126; IPI with HDA3 PMID:16429126; 3 more
- VMA8: enables, IPI with RAV1 PMID:11283612; IPI with VMA7 PMID:16429126; IPI with VMA6 PMID:18467557; IPI with VPH1 PMID:18467557; 9 more
- STM1: enables, IPI with PRP40 PMID:16606443; IPI with RSP5 PMID:16606443
- PAN2: enables, IPI with PAN3 PMID:16429126; IPI with PAN3 PMID:18719252; IPI with PAN3 PMID:24872509; IPI with PAN3 PMID:24880344; 2 more
- MSH6: enables, IPI with MSH2 PMID:11805837; IPI with MSH2 PMID:16429126; IPI with POL30 PMID:20967232; IPI with POL30 PMID:23267104; 4 more
- CHK1: enables, IPI with CDC14 PMID:20489023
- ERG25: enables, IPI with ERG28 PMID:12119386; IPI with ERG27 PMID:12119386; IPI with ERG11 PMID:16300994; IPI with ERG3 PMID:16300994; 4 more
- TIF5: enables, IPI with NIP1 PMID:16429126; IPI with NIP1 PMID:18599441; IPI with SUI2 PMID:20485439; IPI with GCD11 PMID:20485439; 7 more
- VAC14: enables, IPI with FIG4 PMID:12062051; IPI with FIG4 PMID:14528018; IPI with FIG4 PMID:16429126; IPI with ATG18 PMID:18467557; 7 more
- FUS3: enables, IPI with STE7 PMID:15020407; IPI with KSS1 PMID:15020407; IPI with STE11 PMID:15020407; IPI with STE5 PMID:15020407; 17 more
- EAF1: enables, IPI with SWC4 PMID:14690591; IPI with SWC4 PMID:15045029; IPI with TRA1 PMID:20489023; IPI with TRA1 PMID:37968396; 1 more
- RIE1: enables, IPI with SGN1 PMID:10688190; IPI with SGN1 PMID:11805837; IPI with SGN1 PMID:16429126; IPI with SGN1 PMID:18467557; 3 more
- LSM8: enables, IPI with LSM2 PMID:10688190; IPI with LSM4 PMID:10688190; IPI with LSM7 PMID:10688190; IPI with LSM6 PMID:10688190; 27 more
- SPC105: enables, IPI with NDC80 PMID:14565975; IPI with KRE28 PMID:14565975; IPI with SPC24 (occurs in nucleus; occurs in Ndc80 complex) PMID:15371542; IPI with SPC24 (occurs in nucleus; occurs in Ndc80 complex) PMID:19300438; 5 more
- TRE1: enables, IPI with RSP5 PMID:16456538
- SIW14: enables, IPI with OCA2 PMID:10688190; IPI with OCA1 PMID:11805837; IPI with OCA1 PMID:16429126; IPI with OCA2 PMID:16429126; 5 more
- BNI5: enables, IPI with CDC3 PMID:37968396
- YIP3: enables, IPI with YPT31 PMID:10688190; IPI with YPT1 PMID:11785952; IPI with SEC4 PMID:11785952; IPI with YPT52 PMID:11785952; 5 more
- AIM21: enables, IPI with ABP1 PMID:11668184; IPI with ABP1 PMID:14737190; IPI with LSB3 PMID:14737190; IPI with MYO5 PMID:14737190; 19 more
- ROM2 (Rho family guanine nucleotide exchange factor ROM2): enables, IPI with ACK1 PMID:16429126; IPI with ACK1 PMID:18467557; IPI with ACK1 PMID:37968396
- STE20 (mitogen-activated protein kinase kinase kinase kinase STE20): enables, IPI with CDC42 PMID:11940652; IPI with BEM1 PMID:11940652; IPI with CDC42 PMID:15743816; IPI with BEM1 PMID:15743816; 13 more
- REC114: enables, IPI with REC107 (occurs in condensed nuclear chromosome) PMID:14992724; IPI with MEI4 (occurs in condensed nuclear chromosome) PMID:14992724; IPI with REC107 (occurs in condensed nuclear chromosome) PMID:16783010; IPI with MEI4 (occurs in condensed nuclear chromosome) PMID:16783010; 3 more
- YHR131C: enables, IPI with RSP5 PMID:16429126; IPI with RSP5 PMID:18719252
- DSE1: enables, IPI with BOI2 PMID:10688190; IPI with BOI2 PMID:11743162; IPI with BOI2 PMID:19841731
- ERP2: enables, IPI with EMP24 PMID:16093310; IPI with EMP24 PMID:16429126; IPI with ERP4 PMID:31454312; IPI with EMP24 PMID:37968396; 1 more
- DCP2: enables, IPI with EDC3 PMID:10688190; IPI with DCP1 PMID:10688190; IPI with XRN1 PMID:10900456; IPI with EDC3 PMID:10900456; 20 more
- CHS5: enables, IPI with BCH2 PMID:16429126; IPI with CHS6 PMID:16429126; IPI with BCH1 PMID:16429126; IPI with BUD7 PMID:16429126; 21 more
- SRC1: enables, IPI with NUR1 PMID:16429126; IPI with SRP1 PMID:26051712; IPI with NUR1 PMID:37968396
- SNF5: enables, IPI with TAF14 PMID:18719252; IPI with TAF14 PMID:37968396; IPI with TAF14 PMID:8668146
- TFA1: enables, IPI with TFB1 PMID:10688190; IPI with TFA2 PMID:10688190; IPI with TFB1 PMID:16429126; IPI with TFA2 PMID:16429126; 2 more
- ISY1: enables, IPI with SYF1 (occurs in spliceosomal complex) PMID:10688190; IPI with PRP19 (occurs in spliceosomal complex; occurs in Prp19 complex) PMID:11842115; IPI with NTC20 (occurs in spliceosomal complex) PMID:11842115; IPI with SYF1 (occurs in spliceosomal complex) PMID:11842115; 10 more
- MDM20: enables, IPI with PBS2 PMID:12783868
- UFD1: enables, IPI with NPL4 PMID:10688190; IPI with NPL4 PMID:11283351; IPI with CDC48 PMID:11805826; IPI with CDC48 PMID:16179952; 20 more
- OCA2 (Oca2p): enables, IPI with OCA1 PMID:10688190; IPI with SIW14 PMID:10688190; IPI with OCA1 PMID:11805837; IPI with OCA1 PMID:16429126; 5 more
- MAD1: enables, IPI with MAD2 PMID:10436016; IPI with BUB3 PMID:10837255; IPI with MAD2 PMID:10837255; IPI with BUB1 PMID:10837255; 4 more
- TUP1: enables, IPI with CYC8 PMID:10722672; IPI with PGD1 PMID:10722672; IPI with CYC8 PMID:11069890; IPI with RPD3 PMID:11069890; 7 more
- TPK1: enables, IPI with BCY1 PMID:11805837; IPI with BCY1 PMID:16429126; IPI with BCY1 PMID:16924114; IPI with GPB2 PMID:16924114; 3 more
- MMS21: enables, IPI with SMC5 PMID:14690591; IPI with KAP114 PMID:22562154; IPI with SMC5 PMID:25764370; IPI with SMC5 PMID:37968396
- TPS3 (trehalose 6-phosphate synthase/phosphatase complex subunit): enables, IPI with TPS2 PMID:16429126; IPI with TPS1 PMID:16429126; IPI with TPS1 PMID:18719252; IPI with TPS2 PMID:20489023; 7 more
- PEX18: enables, IPI with PEX7 PMID:10688190; IPI with PEX7 PMID:11283351; IPI with PEX7 PMID:18719252; IPI with PEX7 (has input PEX7) PMID:9864360; 1 more
- FPR3: enables, IPI with UniProtKB:P61830 PMID:21179020; IPI with FPR4 PMID:21179020; IPI with NOP53 PMID:21179020; IPI with SPB1 PMID:25877921; 15 more
- SIR4 (chromatin-silencing protein SIR4): enables, IPI with RAP1 PMID:11689698; IPI with SIR2 PMID:11805837; IPI with SIR3 PMID:11805837; IPI with YKU80 PMID:14551211; 9 more
- PAM18: enables, IPI with TIM17 PMID:15797382; IPI with TIM17 PMID:16977310; IPI with PAM16 PMID:16977310; IPI with TIM17 PMID:18418384; 2 more
- MCM16 (Mcm16p): enables, IPI with MCM22 (occurs in COMA complex; occurs in kinetochore) PMID:10688190; IPI with MCM22 (occurs in COMA complex; occurs in kinetochore) PMID:11782448; IPI with CTF19 (occurs in COMA complex; occurs in kinetochore) PMID:11782448; IPI with CTF3 (occurs in COMA complex; occurs in kinetochore) PMID:11782448; 9 more
- BRX1: enables, IPI with PWP1 PMID:11805837; IPI with PWP1 PMID:16429126; IPI with EBP2 PMID:16429126; IPI with NOC2 PMID:16429126; 16 more
- MPT5: enables, IPI with CCR4 PMID:16715093; IPI with POP2 PMID:16715093; IPI with DHH1 PMID:16715093; IPI with POP2 PMID:18467557; 1 more
- ERV41: enables, IPI with ERV46 PMID:16093310; IPI with ERV46 PMID:16429126; IPI with SEC26 PMID:16429126; IPI with ERV46 PMID:18467557; 8 more
- TEM1 (Ras family GTPase TEM1): enables, IPI with CDC15 PMID:11805837; IPI with BFA1 PMID:11805837; IPI with CDC15 PMID:12628189; IPI with AMN1 PMID:12628189; 2 more
- YKE2: enables, IPI with GIM5 PMID:10688190; IPI with BUD27 PMID:16429126; IPI with PAC10 PMID:16429126; IPI with GIM3 PMID:16429126; 10 more
- MIC19: enables, IPI with MIC60 (occurs in mitochondrion) PMID:22009199; IPI with MIC60 (occurs in mitochondrion) PMID:26416881; IPI with MIC60 (occurs in mitochondrion) PMID:37968396
- PEA2: enables, IPI with UniProtKB:P39523 PMID:11087867; IPI with FUS1 PMID:11743162; IPI with FUS1 PMID:15020407; IPI with UniProtKB:P39523 PMID:18719252; 2 more
- MTH1: enables, IPI with HSP82 PMID:15766533
- CNM67: enables, IPI with SPC42 PMID:11973299; IPI with SPC42 PMID:15872084; IPI with SPC42 PMID:37968396
- GRX4: enables, IPI with BUD32 PMID:11805837; IPI with BUD32 PMID:14519092; IPI with BUD32 PMID:16564010; IPI with AFT1 PMID:16648636; 4 more
- SNF7: enables, IPI with VPS4 PMID:10688190; IPI with RIM20 (has input RIM20) PMID:15086794; IPI with BRO1 (has input BRO1) PMID:15086794; IPI with VPS4 PMID:16429126; 20 more
- RLF2: enables, IPI with MSI1 PMID:10688190; IPI with SAS2 PMID:11731480; IPI with SAS4 PMID:11731480; IPI with MSI1 PMID:11805837; 7 more
- IST1: enables, IPI with DID2 PMID:18467557; IPI with UniProtKB:Q7LBR1 PMID:19129480; IPI with UniProtKB:Q9HD42 PMID:19129480; IPI with UniProtKB:Q9NP79 PMID:19129480; 3 more
- VPH1: enables, IPI with VMA6 PMID:11823419; IPI with VMA6 PMID:16429126; IPI with VMA7 PMID:16429126; IPI with VMA6 PMID:18467557; 15 more
- TBF1: enables, IPI with VID22 PMID:16429126; IPI with VID22 PMID:37968396
- SGN1: enables, IPI with UniProtKB:P53316 PMID:10688190; IPI with PUB1 PMID:11805837; IPI with UniProtKB:P53316 PMID:11805837; IPI with PUB1 PMID:16429126; 6 more
- SGD1: enables, IPI with PLC1 PMID:12073033; IPI with RRP9 PMID:18467557; IPI with FAL1 PMID:21576267; IPI with UTP6 PMID:29054886; 4 more
- PDR15: enables, IPI with ZRT1 PMID:23831759; IPI with PTR2 PMID:23831759
- GPA2: enables, IPI with CYR1 PMID:16924114; IPI with GPB2 PMID:16924114
- RPF2: enables, IPI with SPB1 PMID:16429126; IPI with NOC2 PMID:16429126; IPI with NUG1 PMID:16429126; IPI with NOG1 PMID:16429126; 24 more
- APM4: enables, IPI with MID2 (has input MID2) PMID:24460703
- YOR389W: enables, IPI with MYO5 PMID:14737190; IPI with MYO3 PMID:19841731; IPI with MYO5 PMID:19841731
- GEA1: enables, IPI with UniProtKB:Q10045 PMID:17853888; IPI with SEC21 PMID:19039328
- CSE1: enables, IPI with UniProtKB:P62825 PMID:15602554; IPI with SRP1 PMID:15602554; IPI with SRP1 PMID:18719252
- MED8: enables, IPI with SRB5 PMID:10688190; IPI with SRB5 PMID:15356001; IPI with SRB4 PMID:15477388; IPI with SRB5 PMID:15477388; 12 more
- PIK1: enables, IPI with FRQ1 PMID:18719252; IPI with FRQ1 PMID:20489023; IPI with GGA2 PMID:22344030; IPI with FRQ1 PMID:37968396
- CAK1: enables, IPI with CDC28 PMID:10688190; IPI with CDC28 PMID:14690591; IPI with CDC28 PMID:20489023
- DBP6: enables, IPI with RSA3 PMID:15126390; IPI with URB1 PMID:16429126; IPI with URB2 PMID:16429126; IPI with URB1 PMID:25877921; 4 more
- MMM1: enables, IPI with MDM12 PMID:16093310; IPI with MDM12 PMID:17410204; IPI with MDM12 PMID:20111053; IPI with MDM12 PMID:21825164
- RRP5: enables, IPI with UTP10 (occurs in ribonucleoprotein complex) PMID:12150911; IPI with NOP58 (occurs in ribonucleoprotein complex) PMID:12150911; IPI with NOC2 PMID:16429126; IPI with UTP10 (occurs in ribonucleoprotein complex) PMID:16429126; 21 more
- IMP3: enables, IPI with MPP10 PMID:10409734; IPI with MPP10 PMID:12068309; IPI with ENP1 (occurs in ribonucleoprotein complex) PMID:12150911; IPI with ENP1 (occurs in ribonucleoprotein complex) PMID:16429126; 11 more
- RPP1B: enables, IPI with RPP0 PMID:12410829; IPI with RPP2A PMID:12410829; IPI with RPP0 PMID:37968396; IPI with RPP2A PMID:37968396
- DHR2: enables, IPI with UBP10 PMID:18467557; IPI with ENP1 PMID:29054886; IPI with DBP8 PMID:29054886; IPI with UTP18 PMID:29054886; 6 more
- ATG19: enables, IPI with APE1 PMID:10688190; IPI with APE1 PMID:11805837; IPI with HRR25 PMID:20489023; IPI with APE1 PMID:20659891; 7 more
- MAS2: enables, IPI with MAS1 PMID:11470436; IPI with MAS1 PMID:16429126; IPI with MAS1 PMID:37968396; IPI with MAS1 PMID:9299349
- RFC2: enables, IPI with RAD24 PMID:10660302; IPI with RFC5 PMID:11283351; IPI with CTF8 PMID:11389843; IPI with CTF18 PMID:11486023; 15 more
- SAP1: enables, IPI with HOF1 PMID:11743162; IPI with MYO3 PMID:19841731; IPI with MYO5 PMID:19841731; IPI with HOF1 PMID:19841731
- APL4: enables, IPI with APL2 PMID:10564262; IPI with APL2 PMID:11805826; IPI with APS1 PMID:16429126; IPI with APL2 PMID:16429126; 4 more
- ATG4: enables, IPI with ATG8 PMID:18719252; IPI with ATG8 PMID:9649430; IPI with ATG4 PMID:9649430
- MSB2: enables, IPI with OPY2 PMID:26598606
- RPS26A: enables, IPI with TSR2 PMID:12837249
- PRP43: enables, IPI with SPP382 PMID:14690591; IPI with RPA190 PMID:16227579; IPI with GAR1 PMID:16227579; IPI with NHP2 PMID:16227579; 29 more
- DCN1: enables, IPI with CDC53 PMID:10688190; IPI with RUB1 PMID:15988528; IPI with CDC53 PMID:19942853
- MCM4: enables, IPI with MCM2 (occurs in MCM complex) PMID:12480933; IPI with MCM7 PMID:12480933; IPI with MCM6 PMID:12480933; IPI with MCM2 (occurs in MCM complex) PMID:18719252; 23 more
- TFB1: enables, IPI with TFA1 PMID:10688190; IPI with TFA1 PMID:16429126; IPI with UniProtKB:P04637 PMID:16793543; IPI with UniProtKB:P04637 PMID:21670263; 2 more
- THP2: enables, IPI with GBP2 PMID:11805837; IPI with MFT1 PMID:11979277; IPI with GBP2 PMID:16429126; IPI with MFT1 PMID:16429126; 4 more
- PMT5: enables, IPI with PMT2 PMID:12551906
- RSA4: enables, IPI with NSA2 PMID:16429126; IPI with REA1 PMID:16429126; IPI with NSA2 PMID:19737519; IPI with REA1 PMID:19737519; 3 more
- PSY4: enables, IPI with PPH3 PMID:11805837; IPI with PPH3 PMID:16085932; IPI with PSY2 PMID:16085932; IPI with PPH3 PMID:16299494; 6 more
- BUD27: enables, IPI with YKE2 PMID:16429126; IPI with UniProtKB:P02994 PMID:17612295; IPI with SSB1 PMID:17612295; IPI with FPR1 PMID:17612295; 5 more
- DID2 (Did2p): enables, IPI with VPS4 PMID:16601096; IPI with VTA1 PMID:16601096; IPI with VPS4 PMID:17928861; IPI with SNF7 PMID:18467557; 7 more
- PFY1: enables, IPI with ACT1 PMID:10688190; IPI with ACT1 PMID:37968396; IPI with ACT1 PMID:7719850; IPI with ACT1 PMID:9082982; 1 more
- DDC1: enables, IPI with RAD17 PMID:10688190; IPI with MEC3 (occurs in nucleus; occurs in condensed nuclear chromosome) PMID:11805837; IPI with REV7 (occurs in zeta DNA polymerase complex) PMID:16169844; IPI with RAD17 PMID:18485869; 3 more
- SEN1: enables, IPI with GLC7 PMID:11805837; IPI with RPO21 PMID:15121901; IPI with RAD2 PMID:15121901; IPI with RNT1 PMID:15121901; 8 more
- MCM22 (Mcm22p): enables, IPI with MCM16 (occurs in COMA complex; occurs in kinetochore) PMID:10688190; IPI with CTF19 (occurs in COMA complex) PMID:11782448; IPI with MCM16 (occurs in COMA complex; occurs in kinetochore) PMID:11782448; IPI with CTF3 (occurs in COMA complex) PMID:11782448; 6 more
- EPS1: enables, IPI with CNE1 (has input CNE1) PMID:16002399; IPI with PDI1 (has input PDI1) PMID:16002399; IPI with EUG1 (has input EUG1) PMID:16002399; IPI with MPD1 (has input MPD1) PMID:16002399
- PRS4: enables, IPI with PRS5 PMID:11283351; IPI with PRS1 PMID:17892321; IPI with PRS3 PMID:17892321; IPI with PRS5 PMID:17892321; 2 more
- IDH1: enables, IPI with IDH2 PMID:11042198; IPI with IDH2 PMID:16429126; IPI with IDH2 PMID:19343713; IPI with IDH2 PMID:37968396
- RAV2: enables, IPI with VMA2 PMID:11283612; IPI with RAV1 PMID:11283612; IPI with RAV1 PMID:16429126; IPI with VMA2 PMID:37968396; 1 more
- HXT1: enables, IPI with SNQ2 PMID:18467557; IPI with PDR5 PMID:18467557; IPI with SNQ2 PMID:37968396; IPI with PDR5 PMID:37968396
- PYC1: enables, IPI with RSP5 PMID:16606443; IPI with PYC2 PMID:31454312; IPI with PYC2 PMID:37968396
- HIR2: enables, IPI with HIR1 PMID:16264190; IPI with HIR3 PMID:16264190; IPI with HIR1 PMID:21179020; IPI with HIR1 PMID:37968396; 3 more
- YIP4: enables, IPI with YIP5 PMID:10688190; IPI with YPT1 PMID:11943201; IPI with SEC4 PMID:11943201; IPI with YPT7 PMID:11943201; 9 more
- SOD1 (superoxide dismutase SOD1): enables, IPI with CCS1 PMID:11524675; IPI with YCK1 PMID:11805837; IPI with CCS1 PMID:16429126; IPI with YCK1 PMID:23332757; 1 more
- FAR3: enables, IPI with FAR7 PMID:10688190; IPI with VPS64 PMID:10688190; IPI with FAR7 PMID:12588993; IPI with FAR11 PMID:12588993; 10 more
- SEC11: enables, IPI with SPC3 PMID:10206957; IPI with SPC1 PMID:16093310; IPI with SPC3 PMID:37968396; IPI with SPC1 PMID:9148931; 1 more
- NUP84: enables, IPI with NUP145 PMID:11283351; IPI with NUP120 PMID:11805837; IPI with NUP145 PMID:11805837; IPI with NUP120 PMID:16429126; 19 more
- NAR1: enables, IPI with CIA1 PMID:14690591; IPI with CIA1 PMID:16314508; IPI with CIA1 PMID:26182403
- PRP38: enables, IPI with SPP381 PMID:16429126; IPI with SPP381 PMID:18719252; IPI with SPP381 PMID:37968396
- POL30: enables, IPI with RAD30 (occurs in PCNA complex) PMID:11545742; IPI with RAD27 PMID:11805837; IPI with MCM10 PMID:16782870; IPI with POL32 PMID:16782870; 17 more
- RAD50: enables, IPI with MRE11 (occurs in nucleus) PMID:11805837; IPI with DUN1 PMID:11805837; IPI with MRE11 (occurs in nucleus) PMID:14992724; IPI with MRE11 (occurs in nucleus) PMID:20811460; 7 more
- UBC5: enables, IPI with IPA1 (has input IPA1) PMID:29519818
- STN1: enables, IPI with CDC13 PMID:10688190; IPI with CDC13 PMID:11230140; IPI with TEN1 PMID:11230140; IPI with CDC13 PMID:11283351; 11 more
- TPO3: enables, IPI with TPO2 PMID:18467557; IPI with TPO2 PMID:31454312
- MEI4: enables, IPI with REC107 (occurs in condensed nuclear chromosome) PMID:14992724; IPI with REC114 (occurs in condensed nuclear chromosome) PMID:14992724; IPI with REC104 PMID:14992724; IPI with REC107 (occurs in condensed nuclear chromosome) PMID:16783010; 5 more
- GRX1: enables, IPI with PXA2 PMID:23831759
- TFB5: enables, IPI with TFB2 (occurs in nucleus) PMID:15220919; IPI with TFB2 (occurs in nucleus) PMID:19172752; IPI with TFB2 (occurs in nucleus) PMID:37968396
- SRO7: enables, IPI with SEC9 PMID:10402465; IPI with FIR1 PMID:16788068; IPI with SEC9 PMID:17392788; IPI with SEC9 PMID:37968396
- RAD2: enables, IPI with HSP60 PMID:11805837; IPI with SEN1 PMID:15121901; IPI with TFB1 PMID:22373916
- ATS1: enables, IPI with KTI11 PMID:18719252; IPI with KTI11 PMID:25543256; IPI with KTI11 PMID:37968396
- MSL5: enables, IPI with MUD2 PMID:16314500; IPI with MUD2 PMID:16429126; IPI with MUD2 PMID:23267104; IPI with MUD2 PMID:37968396
- ERV29: enables, IPI with SSH1 PMID:16093310; IPI with SSH1 PMID:18467557; IPI with ERV41 PMID:18467557; IPI with ERP1 PMID:18467557; 5 more
- INO4: enables, IPI with INO2 PMID:10688190; IPI with INO2 PMID:11454208
- TUB3: enables, IPI with NUM1 (occurs in cytoplasmic microtubule) PMID:11266443
- MEI5: enables, IPI with DMC1 (occurs in nuclear chromosome) PMID:15620352; IPI with SAE3 (occurs in nuclear chromosome) PMID:15620352
- NMA2: enables, IPI with NMA1 PMID:10688190; IPI with NMA1 PMID:16429126; IPI with NMA1 PMID:18719252; IPI with NMA1 PMID:31454312; 1 more
- SHO1: enables, IPI with PBS2 PMID:11743162; IPI with FUS1 PMID:11743162; IPI with HOF1 PMID:11743162; IPI with LAS17 PMID:11743162; 31 more
- LCB1: enables, IPI with LCB2 PMID:10713067; IPI with LCB2 PMID:16429126; IPI with LCB2 PMID:20182505; IPI with ORM1 PMID:20182505; 4 more
- SSU72: enables, IPI with SWD2 PMID:12819204; IPI with PTA1 PMID:12819204; IPI with PTA1 PMID:16429126; IPI with PTA1 PMID:19188448; 6 more
- FUR1: enables, IPI with URK1 PMID:16429126; IPI with URK1 PMID:18719252; IPI with URK1 PMID:20489023; IPI with URK1 PMID:37968396
- MPM1: enables, IPI with MRS4 PMID:16429126; IPI with PIC2 PMID:16429126; IPI with MRS4 PMID:37968396; IPI with PIC2 PMID:37968396
- PPT1: enables, IPI with HSP82 PMID:11805837; IPI with HSP82 PMID:15766533; IPI with HSC82 PMID:15766533; IPI with HSP82 PMID:16407978; 4 more
- IZH2: enables, IPI with UniProtKB:P14170 PMID:15664187
- HMG1: enables, IPI with HMG2 PMID:16429126; IPI with HMG2 PMID:18467557; IPI with HMG2 PMID:31454312; IPI with HMG2 PMID:37968396
- PFK1: enables, IPI with PFK2 PMID:11805837; IPI with PFK2 PMID:12051897; IPI with PFK2 PMID:16429126; IPI with PFK2 PMID:18719252; 2 more
- PEP5: enables, IPI with VPS33 (occurs in fungal-type vacuole; occurs in HOPS complex) PMID:10944212; IPI with PEP3 (occurs in fungal-type vacuole; occurs in HOPS complex) PMID:10944212; IPI with VPS16 (occurs in fungal-type vacuole; occurs in HOPS complex) PMID:10944212; IPI with PEP3 (occurs in fungal-type vacuole; occurs in HOPS complex) PMID:10978279; 7 more
- FTH1: enables, IPI with FET5 PMID:10608875; IPI with FET5 PMID:16093310; IPI with FET5 PMID:16429126; IPI with FET5 PMID:16522632; 6 more
- MKS1: enables, IPI with RTG2 PMID:16429126; IPI with RTG2 PMID:20489023; IPI with TOR1 PMID:20489023; IPI with RTG2 PMID:37968396
- MDM30: enables, IPI with IMP2 PMID:10688190; IPI with SKP1 PMID:10688190; IPI with SKP1 PMID:14747994; IPI with IMP2 PMID:15150670; 2 more
- KGD2: enables, IPI with LPD1 (occurs in nucleus; occurs in mitochondrion) PMID:16429126; IPI with KGD1 (occurs in mitochondrion) PMID:16429126; IPI with LPD1 (occurs in nucleus; occurs in mitochondrion) PMID:25165143; IPI with KGD1 (occurs in mitochondrion) PMID:25165143; 2 more
- SPO11: enables, IPI with SKI8 PMID:10688190; IPI with REC104 PMID:14992724; IPI with SKI8 PMID:14992724; IPI with REC104 PMID:17558514; 1 more
- ATG17: enables, IPI with SNX4 PMID:12048214; IPI with SNX4 PMID:15263065; IPI with ATG31 PMID:17362880; IPI with ATG13 PMID:19805182; 2 more
- HRR25: enables, IPI with SEC23 PMID:11805837; IPI with GCN2 PMID:12628929; IPI with GCN2 PMID:16429126; IPI with MAM1 PMID:19013276; 7 more
- PUP1: enables, IPI with PUP3 PMID:10688190; IPI with PUP3 PMID:11595789; IPI with RAD23 PMID:37968396; IPI with RAD23 PMID:9490418
- NPT1: enables, IPI with PRP40 PMID:16606443; IPI with RSP5 PMID:16606443
- RSA3: enables, IPI with DBP6 PMID:15126390; IPI with URB1 PMID:16429126; IPI with URB2 PMID:16429126; IPI with URB1 PMID:25877921; 4 more
- NSE4: enables, IPI with NSE3 PMID:10688190; IPI with NSE3 PMID:14690591; IPI with SMC5 PMID:14690591; IPI with SMC5 PMID:18719252; 4 more
- STE4: enables, IPI with CDC24 PMID:10087263; IPI with STE18 PMID:10087263; IPI with FAR1 PMID:10087263; IPI with GPA1 PMID:10664449; 21 more
- DSK2: enables, IPI with RPT1 PMID:16712842; IPI with UBI4 PMID:17082762; IPI with RPT1 PMID:17082762; IPI with PTH2 PMID:17082762; 8 more
- SGF11: enables, IPI with SUS1 PMID:20007317; IPI with SUS1 PMID:20434206; IPI with SUS1 PMID:21734642; IPI with SUS1 PMID:22771212; 1 more
- REG2 (protein phosphatase regulator REG2): enables, IPI with SNF1 PMID:27107116
- ARC40: enables, IPI with MYO3 PMID:10648568; IPI with MYO5 PMID:10648568; IPI with ARP2 PMID:11805826; IPI with ARC19 PMID:11805826; 31 more
- SHE2: enables, IPI with MYO4 PMID:16429126; IPI with SHE3 PMID:16429126; IPI with MYO4 PMID:18467557; IPI with SHE3 PMID:18467557; 4 more
- MEX67 (Mex67p): enables, IPI with NUP116 PMID:11104765; IPI with YRA1 PMID:11675790; IPI with PAB1 PMID:11805837; IPI with NUP116 PMID:12411502; 6 more
- PCL6: enables, IPI with PHO85 PMID:10688190; IPI with PHO85 PMID:11805837; IPI with PHO85 PMID:18719252; IPI with PHO85 PMID:20489023; 2 more
- OCA4: enables, IPI with OCA5 PMID:11283351; IPI with OCA1 PMID:11283351; IPI with OCA5 PMID:16429126; IPI with OCA1 PMID:16429126; 3 more
- ILM1: enables, IPI with CUE4 PMID:18467557; IPI with CUE4 PMID:28183979; IPI with CUE4 PMID:37968396
- CMD1: enables, IPI with ARC35 (has input ARC35) PMID:10749918; IPI with CMK2 PMID:11805837; IPI with CNA1 PMID:11805837; IPI with CMK1 PMID:11805837; 16 more
- URB1 (Urb1p): enables, IPI with URB2 PMID:16429126; IPI with DBP6 PMID:16429126; IPI with RSA3 PMID:16429126; IPI with NOP8 PMID:16429126; 10 more
- NDC1: enables, IPI with NUP53 PMID:10688190; IPI with ASM4 PMID:10688190; IPI with ASM4 PMID:18467557; IPI with NUP145 PMID:27194810; 4 more
- SHS1: enables, IPI with CDC11 PMID:12058072; IPI with CDC12 PMID:12058072; IPI with GIN4 PMID:12058072; IPI with CDC11 PMID:16429126; 10 more
- RPT6: enables, IPI with UBR1 PMID:10688918; IPI with UFD4 PMID:10688918; IPI with RPN1 PMID:10688918; IPI with RPT3 PMID:11595789; 42 more
- NBA1: enables, IPI with NIS1 PMID:10688190; IPI with YSC84 PMID:14737190; IPI with BOI1 PMID:14737190; IPI with NIS1 PMID:16429126; 10 more
- SNZ1: enables, IPI with SNO1 PMID:10688190; IPI with SNO1 PMID:14764090; IPI with SNO1 PMID:18719252
- MPP10 (rRNA-processing protein MPP10): enables, IPI with IMP3 PMID:10409734; IPI with IMP4 PMID:10409734; IPI with ECM16 PMID:10982841; IPI with SAS10 PMID:11283351; 52 more
- MET31: enables, IPI with MET4 PMID:37968396; IPI with MET4 PMID:9799240
- SMC1: enables, IPI with KAR3 PMID:11087867; IPI with DYN1 PMID:11087867; IPI with SPC42 PMID:11087867; IPI with SMC2 PMID:11087867; 18 more
- ATG18: enables, IPI with ATG2 PMID:11805837; IPI with ATG2 PMID:16429126; IPI with VAC17 PMID:17699591; IPI with VAC14 PMID:18467557; 4 more
- KAP122: enables, IPI with WTM1 PMID:16432237
- TRM11: enables, IPI with TRM112 PMID:15899842; IPI with TRM112 PMID:16429126; IPI with TRM112 PMID:37968396
- CAR1: enables, IPI with ARG3 PMID:12679340
- SNQ2: enables, IPI with HXT1 PMID:18467557; IPI with PDR5 PMID:18467557; IPI with PDR5 PMID:23831759; IPI with AVT3 PMID:23831759; 2 more
- GAR1: enables, IPI with PRP43 PMID:16227579; IPI with NHP2 PMID:18467557; IPI with PRP43 PMID:18467557; IPI with NOP10 PMID:18467557; 5 more
- SAC3: enables, IPI with SUB2 (has input SUB2) PMID:12411502; IPI with THP1 (has input THP1) PMID:12411502; IPI with NUP1 (has input NUP1) PMID:12411502; IPI with MEX67 (has input MEX67) PMID:12411502; 5 more
- RPN13: enables, IPI with RPN2 PMID:16429126; IPI with RPN2 PMID:18467557; IPI with DSK2 PMID:20059542; IPI with RPN2 PMID:37968396
- ULA1 (Ula1p): enables, IPI with UBA3 PMID:10688190; IPI with UBA3 PMID:16429126; IPI with UBA3 PMID:18719252
- YDL199C: enables, IPI with HSP82 PMID:15766533; IPI with HSP82 PMID:15879519
- COG8: enables, IPI with COG1 PMID:15932880; IPI with COG7 PMID:15932880; IPI with COG2 PMID:15932880; IPI with COG5 PMID:15932880; 14 more
- AFG3: enables, IPI with YTA12 PMID:16429126; IPI with YTA12 PMID:37968396
